phospholipase activity
Mus musculus, miEAA, miRPathDB GO Molecular function mature

microRNAs (7):
mmu-miR-125b-2-3p mmu-miR-148a-3p mmu-miR-148b-3p mmu-miR-152-3p mmu-miR-1960 mmu-miR-201-5p mmu-miR-3093-3p
